# ectodermal dysplasia 13

Organism: Mus musculus
Source: Alliance of Genome Resources disease annotations
Evidence codes: IEA electronic annotation

An ectodermal dysplasia characterized by severe oligodontia accompanied by anomalies of hair and skin that has material basis in homozygous or compound heterozygous mutation in the KREMEN1 gene on chromosome 22q12.1.

Associated genes (1):
- Kremen1 (kringle containing transmembrane protein 1): implicated via orthology, IEA based on KREMEN1 (Hsa)

Identifier: DOID:0111650
Synonyms: ECTD13; ectodermal dysplasia 13, hair/tooth type; KREMEN1-RELATED DISORDER
Parent terms: is a autosomal recessive disease; is a ectodermal dysplasia
